# removal of superoxide radicals

Organism: Homo sapiens
Source: Harmonizome dataset GO Biological Process Annotations 2025
Set type: biological process
Association: gene-biological process associations from curated gene annotations
Measurement: association by literature curation

Any process involved in removing superoxide radicals (O2-) from a cell or organism, e.g. by conversion to dioxygen (O2) and hydrogen peroxide (H2O2). (Gene Ontology, GO_0019430)

Genes (14):
APOA4, ATP7A, CCS, CYGB, MB, MT3, NANOS3, NQO1, PARK7, PRDX1, PRDX2, SOD1, SOD2, SOD3

Link: http://amigo.geneontology.org/amigo/term/GO:0019430
